Organism: Homo sapiens
Source: Harmonizome dataset COMPARTMENTS Curated Protein Localization Evidence Scores (part 1 of 3)
Set type: cellular component
Association: protein-cellular component associations by integrating evidence from manual literature curation
Measurement: association by literature curation

Genes (7041):
SPPL3, OPA1, ITGA8, CHST2, CHST5, CHST4, CHST6, IGF2R, SLC36A1, ART1, ABAT, OPA3, SIDT2, ABCE1, VMP1, TIMM44, ERGIC2, B3GAT3, B3GAT2, B3GAT1, SPG21, GSDMA, C19orf12, HLA-DQB1, HLA-DQB3,
CHMP7, ENTPD6, MPDU1, GCNT1, GCNT2, LPCAT4, LPCAT2, LPCAT1, PDK3, PDK2, EBP, PDK4, LNPEP, SEC61A1, PECR, ATP5F1C, NPC1, RAB3GAP1, ETHE1, SGSM3, SRD5A3, GGA1, GGA2, FHOD3, NPM2,
TMEM165, TAP1, TAP2, SELENOF, SLC18A2, SLC18A1, SUGCT, RAB33B, SLC17A5, SLC17A3, STS, RPL12, SYT1, SYT4, SYP, SMPD1, SMPD3, ANKFY1, OBSCN, MCL1, SORBS2, PLA2G3, CCDC78, MAP10, VGF,
MAP1S, CCP110, RPL18A, ACSS1, AGXT, PCNT, BOK, PPT1, ADAM10, HAGH, G3BP1, PCSK9, PCSK2, PCSK1, PCSK6, PCSK7, DIAPH2, VPS28, ATP7A, ATP7B, MPHOSPH9, ZW10, TNNT1, IL26, CLINT1,
AHRR, XRCC3, XRCC4, ELAC2, ADCY10, KCNA5, OPTN, MCCC1, ACACB, CYFIP2, LHPP, BCL2, CLMP, MTM1, SERPINB9, SERPINB8, SPATA18, CPLX2, HFE, GPR143, CITED1, RIN3, WWOX, RIPK3, MMS19,
LINC01547, FBF1, RASA4, RASA2, ACTN2, ACTN4, EZR, RAB6A, RAB6B, DAOA, SPART, SPTA1, HGSNAT, CRYZL1, NAT8, COX5A, COX5B, SLC35F6, SUPV3L1, SYNCRIP, TYR, PDXK, ALG2, ALG3, PDXP,
RTN1, INMT, FECH, KLHL12, KLHL14, SLN, PHYH, RAPGEF1, RAPGEF2, POC1A, POC1B, SNRPD3, SNRPD2, SNRPD1, GLDC, PC, GPHRB, GPHRA, TPD52L2, TPD52L1, WDR11, PLOD3, H6PD, SLC25A31, SLC25A32,
POMT1, AIF1, AGPS, GPC1, ALDH3A2, EDC4, MOBP, MOB4, EEF1A1, GCHFR, CEP43, CALY, CALR, CHPF, DHX29, AGMO, RFFL, RAB27A, RAB27B, CYP2D6, SPRR4, TRIM5, SIPA1, SSX2IP, DCXR,
CYTH3, SPAST, THRA, PPP6C, CEP128, EIF4EBP3, PDHA2, PDHA1, MRPS17, CKMT2, CALCOCO2, RGS2, CDK2AP1, MLYCD, MRPS9, MRPS6, MRPS5, IFI30, FAT1, CKMT1A, CKMT1B, BCL2L14, BCL2L11, BCL2L13, ALDH1B1,
BLOC1S6, BLOC1S1, NADK2, OCA2, YBX1, SDCCAG8, STARD3NL, ERO1A, AP1S1, IDI1, IDI2, TRAIP, UBA52, FANCG, FANCC, CA5B, CA5A, HSPD1, CIAO3, FUT2, ATP10A, ATP10B, ATP10D, TYMS, PRTN3,
CTSH, CTSK, CTSL, CTSO, CTSA, CTSB, CTSC, CTSD, CTSE, CTSF, CTSG, CTSZ, CTSS, WASHC5, UBA1, GNS, TMEM33, NT5C1A, PEX11G, LYN, MARS2, CRHBP, USP6NL, USP10, USP14,
USP19, UBAC2, RPL7A, CHCHD6, CHCHD4, TMTC2, VWF, B4GALNT1, DYNLT3, STRAP, UBL4A, YWHAB, FCRLB, CHST12, PLD6, PLD1, SCO1, ACSBG2, SMIM14, HACE1, PPIB, PPIA, FGF1, DCP2, ATF6B,
PDE7A, AMT, EPHA5, EPHA3, ARL1, ARL3, ARL2, ARL6, TF, CYP3A5, ZFYVE21, TPCN1, SLC4A1, DCTN3, RPS4Y1, TRAK1, ITGB1, ITGB3, RAN, ALDH5A1, TEFM, MAOB, MAOA, C1QBP, RCE1,
ABCB7, ABCB6, ABCB9, GOLGB1, PMAIP1, HERC1, HERC3, LRP2, LRP6, HLA-DOA, HLA-DOB, STIM1, STIM2, ANTXR2, MAP6, MAP7, CAMLG, PTPN23, PLEKHF2, CHIT1, HLA-DQA1, HK2, HK1, MSRA, PDHX,
PDHB, SAMD8, AP5Z1, ARFRP1, PSMG1, GDAP2, GDAP1, FAHD1, ILDR1, RELA, KLK5, KLK6, KLK7, COPS4, COPS5, FDFT1, CYP27A1, DDRGK1, CYP24A1, PATL1, MAD2L1, GALNS, DYNLL1, TTC19, INF2,
OBSL1, KIF16B, SFRP1, CEMIP, LACRT, AADAC, COL6A1, KLK11, PCM1, MAD2L1P1, LRRK2, MRPL11, MRPL12, MRPL13, MRPL18, KDSR, RTRAF, RAB40AL, SIAH1, SIAH2, P2RX4, RMDN3, DENND1A, SHARPIN, BPNT2,
CHKB, DST, CAPZA1, RPL37A, GFER, ALKBH8, VPS53, ALKBH7, ALKBH1, VTI1A, VTI1B, CHERP, TEKT1, TEKT2, FOS, UPF1, IL1A, ZDHHC21, SOD2, SOD1, TYSND1, MAPK3, MAPK1, CREB3L2, SERPINA2,
SERPINA5, FOXRED2, ANP32A, RASGRP2, RASGRP1, HSCB, HCK, NEDD9, RUBCN, DDHD2, DAB2, RAB5A, RAB5C, RAB5B, RAB29, COX6C, OGT, SLC35H1, SLC35C1, CRHR1, TECPR1, COQ4, FCHO2, RIC8B, RPS26,
RPS27, RPS24, RPS25, RPS23, RPS20, RPS21, RPS28, RPS29, CHMP1A, MIEN1, TMBIM4, TMBIM1, ENTPD4, ENTPD2, ODF2, STAMBP, CNTLN, VHL, CDKN3, UBE2G2, CIAO2B, SGPL1, COX6A1, COX6A2, SNX33,
RNASET2, NUS1, ATP6V1E1, HSD17B8, PRMT2, HSD17B4, PSKH1, TNFRSF25, SLC29A3, SARM1, ACADSB, SHOC2, MRPS16, MRPS15, MRPS14, MRPS12, MRPS10, PFKM, PFKL, PRIMPOL, SSR1, SSR2, SSR3, SSR4, CASP8AP2,
HM13, OXA1L, SLC12A4, DPM3, DPM2, DPM1, CHURC1, CKAP4, BCL2L1, CPA3, OS9, ARG2, ABL1, TMED7, TMED5, TMED3, TMED2, TMED1, BAIAP2L1, HNRNPU, TMED9, SRP54, PTRH2, MFSD12, ATAD1,
TCIRG1, MTIF2, FAM20B, AGGF1, EEA1, FXN, ARL2BP, CHM, RINT1, PINK1, RPS6KB1, ST6GAL1, ERO1B, MTPAP, FBP2, LARGE1, HMGCS2, CALHM1, HPN, DELE1, DVL2, RPL8, RPL9, RPL6, RPL4,
RPL5, RPL3, FEN1, ITM2C, PAXBP1, RPL7, APAF1, HOOK2, HOOK3, HOOK1, MIEF1, MIEF2, WDR41, WDR44, WDR48, NMRAL1, ACO1, TMEM67, MCAT, PHETA2, PHETA1, ITM2B, TWNK, VPS25, PTGES2,
CCAR2, MRPS18A, MRPS18B, MRPS18C, VPS52, DNAJC13, DNAJC10, DNAJC19, TPGS1, KIAA0319L, ECH1, RAB22A, CYP1A1, CYP1A2, FIS1, CYP2A6, PCP4, LEPROT, RHOT1, RHOT2, NOX5, GET4, GCH1, CNKSR1, TBC1D17,
TBC1D14, HSPA1B, HSPA1A, PTGIS, CLTCL1, HSPA13, HSPA14, PDE2A, MEN1, PKHD1L1, AP3M1, LAPTM4A, DHFR2, ESYT1, ESYT2, ESYT3, CXCR2, CXCR4, HHATL, CEP250, MTHFD2, KNL1, PXMP4, CYP2C18, FHIP1B,
MPV17L, ACTC1, RACK1, FHL1, RAD51C, DNA2, TP53BP2, GLRX2, S100A13, S100A12, S100A14, S100A16, GRK4, KLHL2, KLHL3, BSCL2, SYNE1, SYNE2, CAMKMT, OTC, AVL9, UBQLN1, DAPK2, ULK2, ULK3,
ULK1, STK11, GRB14, HSD17B11, ZNRF1, ZNRF2, FLNA, TESPA1, RPGRIP1L, CERKL, HDAC1, CMC2, ATP2C1, TFB2M, MAN1A1, MAN1A2, IKBKG, SYNM, ZBP1, MGME1, ACSF3, SYN3, RAP1GAP, MALT1, PREX1,
STT3B, STT3A, MZT2B, DHX9, GTSE1, DENND4B, PHLDA1, LRPAP1, FYCO1, MGRN1, MR1, APP, APC, CYP2R1, CYP8B1, CLIC4, CLIC5, PUM3, AP2A1, CLC, NSUN4, DMD, PCTP, MPIG6B, ASAP2,
OCRL, HILPDA, WASHC4, CALCRL, ANKLE2, ARHGAP21, RSAD2, DYNC1LI1, ABCG1, ABCG2, PLSCR1, SLA2, SH3BGR, GNA13, GNA11, OGDH, RAP1B, RAP1A, LDLR, ACRV1, SULF2, SULF1, RND3, ICMT, ATP6V0A4,
ATP6V0A1, ATP6V0A2, ATP5F1A, LLGL1, ACOX2, ACOX3, ACOX1, RABGAP1, ENDOG, LMNA, BDH1, SPG11, FLVCR1, DACT1, MOGS, SPTBN5, SPTBN4, SPTBN2, MRPL39, CRABP2, TP53AIP1, PRF1, BAIAP2, ALDH18A1, YTHDF2,
GLB1, PYCARD, DUSP23, DUSP26, APOD, WASHC3, CABP5, CABP2, CABP1, CAVIN2, ALAS1, ALAS2, APBA3, TTBK2, ACBD5, DFFA, DFFB, MRPL43, MRPL42, MRPL47, MRPL46, MRPL44, MRPL49, MRPL48, NGB,
UNC93B1, CCSAP, G0S2, CCDC6, NDFIP2, ECE2, ECE1, ACADVL, CAV2, CAV3, CAV1, MRPS28, MRPS26, MRPS27, MRPS24, MRPS25, MRPS22, MRPS23, MRPS21, JMJD7, APPL1, APPL2, MEMO1, SIGMAR1, STK11IP,
NFS1, FBXL5, DES, GBA2, ATP5PF, ATP5ME, ATP5PD, ATP5PO, ME3, ME2, ATP5F1B, ATP5F1E, ATP5F1D, CLPX, CLPP, CYP46A1, LMTK2, KRT19, KRT18, MIA3, ACAA2, ACAA1, PLA2G4C, PLA2G4B, PLA2G4A,
NDUFA11, NDUFA12, NDUFA13, DIABLO, UGT3A1, MTOR, HIP1, CTNS, CIDEC, B4GALT1, B4GALT3, B4GALT2, B4GALT5, B4GALT4, B4GALT7, PBXIP1, CSPG5, HMOX1, HMOX2, PDCD4, ARFGEF1, ARFGEF2, KARS1, RAB39B, SEC22B,
ELANE, PDCD10, ATP5IF1, PRNP, TMEM59, MGST1, LSS, PRSS55, PRSS50, MPV17, LIN28A, VAPB, VAPA, DMTN, CBLIF, WDR77, CDO1, DMBT1, PMEPA1, PDGFRB, QSOX1, NDOR1, AGRP, RUFY1, ACSM1,
TRIM27, TRIM21, GNPAT, DNAJC21, BAG3, BAG6, BAG4, ATXN10, KANK2, CANX, ABHD5, MTRFR, AGO2, MAPK12, CYP2B6, AMFR, USO1, RPS18P12, TARBP2, PTGDS, TBC1D20, TBC1D25, FUNDC1, WDFY1, MECR,
SLC27A5, SLC27A4, SLC27A2, AK2, ALOX5AP, ALOX15B, SLC24A5, BCKDK, EXOSC3, DISC1, LIMS1, ACKR1, ACKR3, GPER1, OMA1, PCYT1B, TNRC6A, ERP29, ARHGEF2, RHBG, MTG2, MTG1, MAEA, RBSN, PARG,
DDX6, DDX1, SLC7A5, RAB8B, RAB8A, PAQR3, SIL1, ACAD10, ACAD11, PLOD2, PLOD1, ADGRF5, ALDH6A1, JPH1, PIK3C2A, LST1, CEP76, PRKRA, USP17L2, TST, AP1S2, AP1S3, DCSTAMP, FUT7, FUT6,
FUT5, FUT4, FUT3, FUT1, FUT9, FUT8, ATP5MF, SF1, PEX11A, PEX11B, PAFAH1B1, STARD13, STARD9, MT1G, BLVRB, MGAT1, MGAT2, MGAT3, MGAT5, GLRX, MMP2, GNPTAB, USP30, USP32, USP33,
SHMT2, SHMT1, LDLRAD4, RHBDF1, ATL3, ATL2, ATL1, PIN4, MAN2B1, GSK3A, GSK3B, MSTO1, NBR1, CASC3, VCAM1, CYP2C19, TFAM, TMX1, MLC1, VAC14, GEMIN7, PUM2, AKTIP, CYP2J2, UBIAD1,
ERAL1, APOL2, NOS2, NOS3, LCP1, SMAGP, XYLT1, PKM, CEP170, NAPRT, MMUT, ATP6V0B, ATP6V0C, LAMP5, LAMP3, LAMP2, LAMP1, DUT, ALDH2, UQCR11, ASAH1, ZNF66, CIAO1, TRPM8, TRPM4,
EIF3C, EIF3D, EIF3G, BNIP3L, KIRREL1, MYG1, PIK3R4, TICAM2, REEP1, REEP2, REEP4, TSKS, FER, FES, MAPK8IP1, SEC31B, SEC31A, ANKRD2, LONP2, LONP1, DLG1, FHIT, SQLE, SPTLC2, SPTLC3,
SPTLC1, ABCD1, ABCD3, ABCD2, ABCD4, GRAP2, NDUFAF5, NDUFAF4, NDUFAF7, NDUFAF6, NDUFAF1, NDUFAF3, BIN2, TIMM50, HLA-DMA, SYTL4, SYTL2, VOPP1, MTRR, MAVS, TK2, MSLN, NDFIP1, CIB1, MFN2,
SVIL, CYP7B1, CFAP298, UQCRQ, UQCRH, UQCRB, ATP6V0D2, ATP6V0D1, THEM5, THEM4, PTPN2, PTPN1, ARRB2, ARRB1, GPNMB, ENKD1, GPAT4, AGPAT3, GPAT3, FOXO3, FOXO4, HTR4, EIF3CL, CCNY, CCNF,
CD302, SDHA, SDHC, SDHB, SDHD, CYP3A43, SMG6, DLG4, SLC66A1, CAPZB, RTL10, GLMP, TOMM5, SKIC3, NELL1, HMGB2, GEMIN8, GEMIN6, GEMIN4, GEMIN5, EIF3H, EIF3I, EIF3J, EIF3K, EIF3L,
EIF3M, EIF3A, EIF3B, EIF3E, EIF3F, MKKS, DNAJB6, SGSH, RNF146, GRSF1, ATP6V1C2, ATP6V1C1, INPP5B, INPP5K, CNST, VPS37D, VPS37C, VPS37B, VPS37A, CBR4, CBR3, ANXA1, ANXA3, ANXA2, ANXA9,
POU5F1, SASS6, M6PR, CPT2, FAF1, PGM5, FAF2, RPL35A, GCN1, PPP1R12A, BCAP31, VPS35, VPS36, VPS39, KCTD5, ZFYVE16, MMP14, GPRC5A, GPRC5C, TSC1, SCLT1, CPOX, ALG10, ALG12, AHSP,
IL37, IL33, COX14, CAMK2N2, HYOU1, AMACR, AZU1, ERAP1, GATM, GATB, GATC, DNAH5, DNAH9, GNB4, GNB1, GNB2, CLN5, CLN3, CLN8, RBX1, HRAS, DTNBP1, UCHL5, PRELID1, FLNB,
LETM1, PXDN, LANCL2, RAB7A, SCTR, WARS2, MYOZ2, UROS, ANPEP, GGH, PGAP6, TMEM8B, SGMS2, SGMS1, CREB3, PRCP, GALNT1, PSEN1, NAGLU, IGF2BP1, ZFP36, SLC25A22, SLC25A21, SLC25A26, SLC25A27,
SLC25A24, COPB1, COPB2, POFUT2, POFUT1, SNX17, SNX16, SNX15, SNX13, SNX12, SNX11, SNX10, SNX18, P3H2, GPD2, MICU2, MICU1, NUMB, MSRB3, PPIP5K1, EEF1B2, HAX1, CLASP2, CLASP1, CLEC2D,
HACL1, SPARC, SLIT3, DBI, DBH, MANBA, DBT, PRG2, PRDX6, PRDX5, PRDX3, AP3S2, AP3S1, AXIN1, IFI27, CD34, ORMDL2, ORMDL3, ORMDL1, ACADS, SEC16A, ACADL, ACADM, ATOX1, PLCE1,
GALT, SORD, GALC, PIEZO1, CTIF, TSC2, RCN2, RCN1, RHOB, RHOA, RASGRF2, NCS1, TRAF3, TRAF5, ESD, NRSN1, GRM4, GRM6, GRM7, CEP41, RUMY1, HSPE1, GK, DHTKD1, DHRS9,
DHRS4, DHRS2, TPR, HRK, HRC, ECHS1, TOR2A, CYP4B1, FLT1, SET, PFKFB1, TMED10, MAP3K5, PSRC1, TP53, SRPRB, CTDNEP1, LCK, FBXL4, PITRM1, TOMM20, TOP2B, ECPAS, NKD2, RPL37,
RPL31, IDH3B, DGKQ, VKORC1L1, DGKH, DGKD, TXNDC17, TXNDC12, GADD45GIP1, BLOC1S5, VEGFA, BLOC1S3, BLOC1S2, EMC9, EMC8, FLOT1, FLOT2, EMC3, EMC2, EMC1, EMC7, EMC6, EMC4, AARS2, APPBP2,
MEAK7, EXOC1, ANK1, CPAP, CENPF, DHX30, MYO9B, ATAD3A, NDUFB9, NDUFB8, NDUFB7, NDUFB6, NDUFB5, NDUFB4, NDUFB3, NDUFB2, NDUFB1, DNAH11, STAP1, PHB1, ATRAID, CDK5R1, RBM38, EPHB1, TP53INP1,
TP53INP2, MELK, ZNF35, CARD19, UGGT1, UPP2, SPAG9, P4HB, POFUT3, C6orf89, CIMAP1D, GOPC, STEAP3, STEAP2, STEAP4, UBASH3A, WHAMM, GABARAP, SPTSSA, SPTSSB, SLC22A4, CLN6, ABCA7, ABCA2, ABCA3,
NBEAL2, SCN8A, NCK1, DERL1, DERL2, DERL3, CLVS2, RAD51, TPP1, FAM110C, SPTB, YME1L1, GORASP2, FNDC3A, SURF4, CGAS, SPACA7, SPACA3, CYP7A1, MAP2K2, MAP2K1, SCAP, MINK1, ATP5MC3, ATP5MC2,
PSMF1, SNF8, CACYBP, SPX, GOLIM4, SPPL2A, SPPL2C, SPPL2B, ATP2A1, ATP2A2, ATP2A3, CYP27B1, AFTPH, PIPOX, ATP1A3, ATP1A1, SPHK2, SPHK1, ATG4D, DPYSL2, RSPH1, LARP4B, HLA-DPA1, DENND4C, ITGB1BP1,
RAC2, RAC3, RAC1, VCP, TUBG1, CLCN3, CLCN7, CLCN6, CLCN5, DNAJA3, MRPL27, MRPL20, MRPL23, MRPL28, RNF139, MRC1, MYO1A, DENND6A, CEP57, LGALS3, TRNT1, ATG101, PTGS2, PTGS1, EVI5,
RASSF9, SKIC2, TTC1, PIKFYVE, MPO, POLRMT, GRPEL1, QRSL1, PMVK, BCAT2, CYP26A1, NFU1, RRP1B, HSP90B1, ACAT1, LIMD1, ZFYVE27, ZFYVE26, TPCN2, ZFYVE28, ERC1, SLC37A4, CDK14, B3GNT1, TSFM,
HLA-DRB3, HLA-DRB1, HLA-DRB4, HLA-DRB5, YIF1A, FN1, RHO, PTK2, DDX20, RAB3IP, PEX26, STOML2, FBLIM1, GNAQ, PTCD2, PTCD3, PTCD1, AGFG1, GET3, NMNAT2, NMNAT3, NAA11, TREML1, GPAA1, SLC44A2,
COQ7, COQ3, HBB, WWC1, SMDT1, RNF5, EPM2A, MISP, XPNPEP3, ACTR2, IDUA, NAPG, LMLN, SLC35B2, SLC35B4, S100A9, S100A8, S100A4, S100A7, S100A6, S100A1, RPGR, SEC24D, SEC24C, PMEL,
COPZ1, COPZ2, DYNC2H1, NUDT12, STX3, STX4, STX7, STX6, RPS3A, BRCA1, BRCA2, KIF24, CFAP91, TFRC, INSIG1, KYNU, UVRAG, COPG2, PLK3, PLK2, PLK4, ATP8B2, ATP8B1, ATP8B4, STC2,
NDUFV2, IVD, NRDC, NEB, PFDN2, PFDN4, PFDN6, DDOST, MCOLN1, MX1, ERLIN1, ERLIN2, HEPACAM2, GCC2, DAB2IP, FERMT1, MCU, NISCH, DNAJB11, ROMO1, CD63, CD68, SRP68, PKN1, KCNE2,
KCNE1, CSNK1D, ISCU, DCP1A, G6PC1, ERP44, VPS26A, SREBF2, SREBF1, OXCT1, OXCT2, SLC28A3, PARP16, KCNIP3, MOGAT2, SPNS1, RAB2A, RAB20, RAB21, RAB23, RAB25, RAB26, CD74, ARRDC4, ARRDC1,
ARRDC2, ARRDC3, RABGAP1L, PIGP, COX18, TMEM214, COX10, COX15, TPM3, FBXW8, ETFA, ETFB, SH3RF1, YKT6, TOR1A, TOR1B, CHCHD1, PNKD, KAT5, PNRC2, GBA1, GAPDH, TMEM70, SLC3A2, FSCN1,
RDH14, MGARP, EIF4G2, TLK2, PRODH, HPGD, B3GALNT2, B3GALNT1, RPL3L, RPL38, RPL39, RPL36, RPL34, RPL35, RPL32, RPL30, ATF6, ATF2, KIAA0319, B3GALT4, B3GALT5, B3GALT6, CTNNAL1, MIA2, SNPH,
RPL23A, PPT2, NCKAP1L, WRNIP1, PARM1, HERPUD1, BAAT, SLC25A20, SFTPD, ARSG, FGFR4, FGFR2, FGFR3, FGFR1, AP2S1, NAA15, LIPT1, NDUFA6, NDUFA7, COXFA4, NDUFA5, NDUFA2, NDUFA3, NDUFA1, NDUFA8,
NDUFA9, BIRC7, BIRC6, BIRC5, EIF5, HIBADH, SLC26A11, C9orf72, PATJ, FMN2, TNFAIP1, TNFAIP3, SDCBP, DNASE2, RFTN1, SGK3, MITD1, GPLD1, SLC39A2, SLC39A4, SLC39A7, RET, TMEM63A, RBM4, CAT,
COA1, COA3, ARSL, ARSA, ARSB, HEXA, HEXB, CYLD, TRAM1, MTERF3, MTERF1, MTERF4, VAMP1, VAMP3, VAMP2, VAMP7, VAMP8, VRK1, VRK2, SEC13, GIMAP4, GIMAP6, GIMAP7, GIMAP2, JMJD7-PLA2G4B,
CEP19, FBXO7, CORO1A, SIRT3, SIRT2, SIRT1, SIRT5, SIRT4, PSENEN, NAGS, NAGA, CARTPT, PGAP3, OFD1, GYPC, SNAP25, SNAP23, LITAF, SNAP29, TNFSF12, CCT8, CCT2, CCT4, CROT, ASPH,
LDLRAP1, CTNNB1, MAN1B1, SNX3, SNX2, SNX1, SNX6, SNX5, SNX4, RPL27A, SNX8, PHKG2, DLAT, PGAM1, AKR1C1, GABRA2, SEC61B, SELENOW, DOCK4, NEU4, NEU1, OPRL1, SLC30A5, SLC30A2, HLA-DPB1,
CHAC1, EIF5A, PALD1, OLFM4, RAF1, DRAM1, DRAM2, RPL13A, APEX1, ZNF713, LRPPRC, NNT, MACF1, GCSH, PML, CEP20, AP3D1, DPYD, TYRP1, HSD3B7, HSD3B1, HSD3B2, NUDT9, DLD, NUDT1,
NUDT6, EPHX2, RPLP2, RPLP1, RPLP0, CFAP20, KTN1, SLC15A3, HIF1A, ABCF1, KCNJ6, PEX19, PEX10, PEX13, PEX14, PEX16, TMEM198, OGG1, FASTKD4, RNF43, DCUN1D3, MTTP, AIFM2, HBA1, UCP1,
RAP2B, RAP2A, HADHB, HADHA, ALS2, LRRC59, AP1M2, AP1M1, MT-ATP8, OSBPL5, PSMC5, MARCHF5, MARCHF4, MARCHF6, MARCHF1, MARCHF3, MARCHF2, TMEM175, MARCHF9, MARCHF8, CLSTN2, TMEM100, EDEM2, CCL3, HCCS,
RIPOR2, EHHADH, NME4, NME6, NME1, EPB41, ATG14, SPICE1, COLGALT1, CPT1A, DUSP16, SQSTM1, BCS1L, TMF1, SART1, APLF, SLC25A42, NHERF4, SGPP2, ATP8A2, ATP8A1, CYP4A11, PDZD11, CABLES1, TREX1,
P4HA2, P4HA1, FDXR, MRPL51, NF2, ATXN2, AREL1, MICALL1, CRISP3, SYNJ2BP, KPTN, SCARB2, SCARB1, NIBAN2, NCF1C, TRPC4, DYNC1H1, VPS18, VPS11, TPD52, QPCTL, ATP9B, MFF, DDO, TCHP,
ERN1, MDH2, EMC10, CASP6, CASP7, CASP4, CASP3, CASP8, CASP9, AKT1, HYAL3, HYAL2, HYAL1, SRP14, SRP19, SPACA9, NCF1, NCF4, UNC13D, DEGS1, CEP290, TNKS, TNNT3, TNNT2, MCCC2,
TNK2, ZDHHC7, RPTOR, SLC25A3, RTN4, RTN2, RTN3, BACE1, BACE2, PKP4, TMT1A, WFS1, ELMO2, DGAT2L6, RAB18, RAB10, RAB13, RAB14, RAB17, RAB1A, TNNI2, TNNI3, LMAN2L, MZT1, SLC35G1,
MYRF, PCLAF, GAA, CPNE3, SCO2, SCOC, ATG9A, IFT74, OSBP, EHD4, EHD3, EHD2, EHD1, DIS3L, SNX9, GLUD1, UGT1A6, UGT1A1, PDIA6, PDIA5, PDIA4, PDIA3, CD164, TSG101, WTIP,
DIPK2A, SYBU, TRIM13, PGAM5, UQCRFS1, PPP1R9B, BTK, DPAGT1, ATXN2L, KATNB1, TXNDC5, HMGCL, PRMT7, PRMT5, HMGCR, NANOS1, NANOS3, NANOS2, CYP2E1, BLOC1S4, CABP4, GCDH, PRICKLE1, PCYOX1, SLC16A11,
SLC16A13, SPINK5, DMGDH, PLIN4, PLIN2, PLIN3, PLIN1, CYP2A13, CYTIP, ANKRD27, ADA, VIPAS39, SPMIP6, MOV10, MOCS3, MOCS2, CD1D, CD1E, CD1B, CD1C, CD1A, ENPEP, PLCG1, FUCA1, IKBKB,
DIXDC1, MTDH, EXO5, LRRTM1, AGMAT, CLU, STING1, PNPT1, ALOX15, ALOX12, INPPL1, LMAN1, LMAN2, IDH2, IDH1, XAF1, DNER, RPS15A, RAB9A, RAB9B, IFITM3, ATP11C, ATP11B, ATP11A, A4GALT,
TRMT61B, ZFYVE9, ZFYVE1, CCDC88A, MRPL41, MRPL45, TSPOAP1, SLC26A7, HTT, SACK1G, NEK1, AP5S1, SCCPDH, SERP1, BNIPL, BNIP1, BNIP2, BNIP3, GLS2, EGFR, IMPDH2, AJUBA, CDH1, LCE1D, ECSIT,
RPL41, RACGAP1, SMN2, SMN1, MAP3K7CL, CARD10, IMMT, SLC6A4, FMNL1, MAPRE1, SEPTIN9, SEPTIN5, SEPTIN4, TRIAP1, PARP9, TOM1L1, ALDH4A1, ALDH7A1, MYL11, YES1, NECAB3, SARAF, KDELR2, KDELR3, KDELR1,
FNBP1, GCLM, NR3C2, NR3C1, MYO7A, NAA60, NAPSA, WIPI2, WIPI1, ATP6V1D, ATP6V1F, ATP6V1A, ATP6V1H, PDE6D, MVP, MVD, MVK, SUCLA2, NFE2L2, P3H1, CYB5R4, CYB5R3, SOX2, BBC3, CYP11B2,
CYP11B1, INHBB, STAU2, OSBPL1A, SDHAF1, SDHAF2, NCALD, MAL2, CDA, ABCC4, RYR1, GOLGA2, GOLGA3, GOLGA4, GOLGA5, ENPP7, ENPP1, MRPL58, TRAP1, TIMM23, DNM1L, AIP, SERPINH1, RNF11, RNF13,
HMGCLL1, HLCS, COX4I2, COX4I1, FRG1, UQCRC2, UQCRC1, GGCT, FLT3, EIF2B4, EIF2B5, EIF2B2, EIF2B3, EIF2B1, TUFM, MBNL1, MYCBP, LYRM4, NDRG1, NDRG2, CISD2, CLNS1A, SRC, SRI, EIF2AK3,
EIF2AK2, TIMM17B, TIMM17A, PIGA, PIGB, PIGC, PIGG, PIGH, PIGK, PIGS, PIGT, PIGU, PIGV, PIGY, PIGZ, ELAC1, NTRK1, ATG2A, PTOV1, TPRKB, CRYZ, AKAP6, AKAP7, AKAP9, EIF2A,
OVGP1, CETN2, CETN1, LTC4S, DNAJC5, DNAJC2, RNF152, CDK5RAP2, BAX, BAD, PMPCA, ATP6V1B2, SRP9P1, NUCLEOLIN, ATP5MG, NCSTN, CEP104, ATM, HAAO, TAOK2, USH1C, UCP2, HBA2, ERBB2, ERBB4,
SELENOS, AHNAK, VPS41, RPL36A, VPS4A, VPS4B, NDUFS1, NDUFS2, NDUFS3, NDUFS4, NDUFS5, NDUFS6, NDUFS7, NDUFS8, ATP9A, CLTA, CLTC, CLTB, FLG, MALSU1, PTPRR, PITPNM1, DNMT3L, SNRPN, SNRPB,
SNRPF, SNRPG, SNRPE, ZDHHC17, LSM14A, DNAI1, ATP13A2, PYCR1, CTBS, LIPA, LIPE, RILP, ARFGAP3, RMC1, COX7A1, COX7A2, ICA1, AP1B1, RAB4A, ACOT8, ACOT7, ACOT4, RAB43, SLC35D1, IL15RA,
OAS2, CCIN, UBAP1, TMEM97, PEX1, PEX3, PEX2, PEX5, PEX7, PEX6, GNAI3, GNAI1, POMP, POMC, RPS13, RPS12, RPS11, RPS10, RPS17, RPS16, RPS15, RPS14, RPS19, RPS18, RRAGD,
RRAGA, RRAGC, RRAGB, GGT2P, PTPRM, GAPVD1, DMPK, IFIT3, IFIT2, MAP1LC3A, MAP1LC3B, EIF4A1, APC2, CRAT, REXO2, SLC25A19, SLC25A17, SLC25A15, SLC25A13, SLC25A12, SLC25A11, SLC25A10, STAR, STAC, COX6B2,
RAB11A, FIG4, RAB11B, SNX27, PANX1, TRIM68, UNG, TRIM63, ARAP1, BID, ACMSD, DHCR24, PARK7, PRKN, GUSB, TNFRSF1A, NDUFA10, IDH3A, DIS3L2, FNTA, VIM, AP2M1, AKR1D1, PDE9A, DAO

Gene set: cytoplasmic part
Any constituent part of the cytoplasm, all of the contents of a cell excluding the plasma membrane and nucleus, but including other subcellular structures. (Gene Ontology, GO_0044444)
